Set: Aminobutyric Acid
Species: Homo sapiens
Database: Enrichr library IDG Drug Targets 2022
Set type: protein targets of a drug or compound
Resource: https://drugcentral.org/

Genes (9):
- GABRA2 (gamma-aminobutyric acid type A receptor subunit alpha2)
- SLC6A11 (solute carrier family 6 member 11)
- SLC6A1 (solute carrier family 6 member 1)
- GABBR1 (gamma-aminobutyric acid type B receptor subunit 1)
- SLC6A12 (solute carrier family 6 member 12)
- GABRG1 (gamma-aminobutyric acid type A receptor subunit gamma1)
- GABRA1 (gamma-aminobutyric acid type A receptor subunit alpha1)
- SLC6A13 (solute carrier family 6 member 13)
- GABRR1 (gamma-aminobutyric acid type A receptor subunit rho1)
